Transcription factor: TEAD4 (TEA domain transcription factor 4)
Species: Homo sapiens
Database: ChEA3 tissue library, pancreas
Content: genes co-expressed with the factor in samples of this tissue

Co-expressed genes (300):
MYBL2, FOXM1, AHCY, NCAPD2, NAT10, TP53, PRMT5, NOB1, TCF19, FANCG, NUP93, PPM1G, CDT1, IPO4, RFWD3, HDGF, TK1, PHF19, SSRP1, PLK1, VARS1, GEMIN4, PA2G4, LRRC8E, TUBA1C,
ACOT7, MTHFD1, SAE1, PPP1CA, MCM2, FANCE, TPD52L2, BYSL, NCAPH, UBQLN4, ADISSP, GTF2H4, CAD, UBQLN4P1, KIFC1, CABLES2, OTX1, EPOP, DCAF4, TUBB, UTP4, RUVBL2, WDR4, TOMM40, PPP2R5D,
IRAK1, ZNF488, ERCC2, E2F8, POLDIP2, ESPL1, MCM5, ATIC, CENPO, SRM, TROAP, LMNB2, NLE1, HYAL3, E2F1, MCM7, TCFL5, HMBS, CDCA4, INCENP, FJX1, POC1A, RPL8, HASPIN, CDC20,
SUV39H1, ARMC6, MCIDAS, ZBTB12, ERAL1, CCNF, KISS1, CDC25B, KIF22, TRAP1, PACSIN3, RAD54L, BCL2L12, GART, UCK2, NEMP2, XPO5, GDF1, C19orf48P, MCM3, E2F4, RACK1, CDC25A, URB2, ERFE,
XXBAC-BPG246D15.9, DDX12P, ALDH4A1, TSSK5P, TUBA1B, CDCA7L, PHB2, TGIF2-RAB5IF, MRPL4, EIF5A, WDR5, MCM10, EFTUD2, TRAIP, ZW10, DTL, SNRPB, ENTREP3, HROB, CDC45, AURKA, SIX1, TEDC2, TUBB4B, MCTS2,
CCNE1, ENTR1, GTSE1, AURKB, SMARCD2, HNRNPAB, PSRC1, POLD2, MCM4, KIF2C, PKN3, RP11-1166P10.1, UBE2C, FAM53A, RFC2, COTL1, SIGMAR1, BORA, GSS, POLA2, ADRB2, NUP188, SHCBP1, PTDSS1, LIG1,
FAM86JP, TACC3, ANKS6, DAMA-236L13.20, FEN1, NOP2, KRT18P28, MTA2, CDCA5, RRP9, ATAD3A, RP11-343C2.11, RAD51, KIF20A, TUFM, NRM, DIAPH3, RACGAP1, CCDC102A, DNAAF5, OSR2, FKBPL, ELAC2, FLII, UHRF1,
ORC1, CCT3, KIF18A, SMYD5, GAPDH, SHMT2, RCC1, GRWD1, DAXX, SLC5A6, EIF6, ATP5MF-PTCD1, TCOF1, SPINDOC, DSCC1, DLK2, ABCF2, TRIP6, GRK6, CHAF1A, TUBG1, PES1, GOT2, THAP4, BCAR3,
CSPG5, LBX2, KRT8P14, CLMB, BTN2A3P, PRRC2A, SF3B3, TMEM185B, FASTKD4, CNN2P1, TOP1MT, C19orf33, ZIC2, MCM6, WRAP53, NCAPG2, NAA10, RAET1K, KIF24, MRGBP, ALYREF, CTNNBL1, ACTG1P15, RRP7A, SHC1,
NT5E, KRT8P3, TRIP13, CDCA2, DONSON, TNFRSF10A, PFAS, DCLRE1B, HMGA1P1, RRP1B, RRS1, SPAG5, CDC6, PTPA, NUP85, MRPL37, FOSL1, USP5, PPM1F, PPP1R14B, RP11-350E12.5, PRELID1, EEFSEC, RNF26, CSNK2B,
NSDHL, LAS1L, ST6GALNAC4, LRRC59, CDCA7, CDCA8, AC243587.1, HMGN2P5, RP11-989E6.13, SDHA, TEX19, RPSAP14, DNMT1, CKAP2, SAC3D1, ACTRT3, PUF60, HNRNPA1P10, BAG6, SACK1D, BDNF, CATSPERZ, CPNE2, USP39, CPSF4,
DPH2, H2AX, TUBB6, DUS2, FAM86C2P, POGLUT3, IFRD2, CBY2, AKT1S1, GOT2P3, TYMS, MRPL12, ZNF296, SART1, ASIC1, FARSA, ARMC7, RNASEH2A, ZMYND19, ACTBP1, DARS2, TWNK, TAF4, MRPS2, DDX49
